# receptor antagonist activity

Organism: Canis lupus familiaris
Source: Gene Ontology annotations
Aspect: molecular function
Evidence codes: IBA biological aspect of ancestor; IEA electronic annotation; ISS sequence or structural similarity

The activity of a gene product that interacts with a receptor to decrease the ability of the receptor agonist to bind and activate the receptor.

Genes annotated directly (5):
- A0A8I3RYY8: enables, IEA
- AGRP (agouti related neuropeptide): enables, IEA
- ASIP (agouti signaling protein): enables, ISS
- DKK3 (dickkopf WNT signaling pathway inhibitor 3): enables, IEA
- LRPAP1 (LDL receptor related protein associated protein 1): enables, IEA; IBA

Genes annotated directly: enables, IBA; IEA (6):
DKK1 DKK2 DKK4 DKKL1 WFIKKN1 WFIKKN2

Further genes annotated to more specific terms (2):
FST, IL1RN

Identifier: GO:0048019
Parent terms: is a signaling receptor inhibitor activity
Child terms with annotated genes: interleukin-1 receptor antagonist activity (1); activin receptor antagonist activity (1)
